GO term: deUFMylase activity
Species: Canis lupus familiaris
Database: Gene Ontology annotations
Description: A thiol-dependent isopeptidase activity that cleaves UFM1 from a target protein to which it is conjugated.
Identifier: GO:0071567
Synonyms: UFM1 hydrolase activity
Parent terms: is a cysteine-type peptidase activity; is a ubiquitin-like protein peptidase activity
Aspect: molecular function
Evidence codes: IBA biological aspect of ancestor; IEA electronic annotation

Genes annotated directly (1):
- UFSP2 (UFM1 specific peptidase 2): enables, IBA; IEA
